# Pheochromocytoma

Organism: Homo sapiens
Source: Comparative Toxicogenomics Database

Marker or mechanism genes (14):
- DBH (dopamine beta-hydroxylase): PMID 22569243
- MAX (MYC associated transcriptional regulator X): PMID 21685915
- COMT (catechol-O-methyltransferase): PMID 22569243
- TMEM127 (transmembrane protein 127): PMID 20154675
- TH (tyrosine hydroxylase): PMID 22569243
- RET (ret proto-oncogene): PMID 12000816
- MAOA (monoamine oxidase A): PMID 22569243
- GDNF (glial cell derived neurotrophic factor): PMID 9215674
- NF1 (neurofibromin 1): PMID 11151443
- KIF1B (kinesin family member 1B): OMIM 171300
- DDC (dopa decarboxylase): PMID 22569243
- VHL (von Hippel-Lindau tumor suppressor): PMID 9215674
- MAOB (monoamine oxidase B): PMID 22569243
- CHGA (chromogranin A): PMID 11116123

Identifier: MESH:D010673
